# CD8+ T cell, Undefined, Melanoma

Organism: Mus musculus
Source: CellMarker 2.0
Tissue: Undefined
Condition: Melanoma

Marker genes (9):
- Ly6c2 (lymphocyte antigen 6 family memberC2): experiment (PMID 34376502)
- Cxcr3 (C-X-C motif chemokine receptor 3): experiment (PMID 32313720)
- Cd8a (CD8 subunit alpha): experiment (PMID 32313720)
- Ly6c1 (lymphocyte antigen 6 family member C1): experiment (PMID 32313720)
- Cd2 (CD2 antigen): experiment (PMID 32313720)
- Cd8b1 (CD8 subunit beta 1): experiment (PMID 32313720)
- Tcf7 (transcription factor 7, T cell specific): experiment (PMID 34376502)
- Itgb7 (integrin beta 7): experiment (PMID 32313720)
- Gzmk (granzyme K): experiment (PMID 34376502)

Cell Ontology: CL:0000625
Papers: Deciphering the transcriptomic landscape of tumor-infiltrating CD8 lymphocytes in B16 melanoma tumors with single-cell RNA-Seq. Oncoimmunology 2020 (PMID 32313720) | An Engineered IL15 Cytokine Mutein Fused to an Anti-PD1 Improves Intratumoral T-cell Function and Antitumor Immunity. Cancer immunology research 2021 (PMID 34376502)
